Organism: Homo sapiens
Source: miEAA, miRTarBase mature

microRNAs (30):
- hsa-miR-629-3p
- hsa-miR-4537
- hsa-miR-4286
- hsa-miR-4797-3p
- hsa-miR-4264
- hsa-miR-30b-5p
- hsa-miR-6729-3p
- hsa-miR-148a-3p
- hsa-miR-6751-3p
- hsa-miR-4713-5p
- hsa-miR-4474-5p
- hsa-miR-6734-3p
- hsa-miR-1271-3p
- hsa-miR-152-3p
- hsa-miR-125b-5p
- hsa-miR-30c-5p
- hsa-miR-3127-3p
- hsa-miR-550a-5p
- hsa-miR-6867-3p
- hsa-miR-515-3p
- hsa-miR-550a-3-5p
- hsa-miR-6756-3p
- hsa-miR-224-5p
- hsa-miR-4662a-5p
- hsa-miR-148b-3p
- hsa-miR-5708
- hsa-miR-361-3p
- hsa-miR-519e-3p
- hsa-miR-33b-3p
- hsa-miR-1199-5p

microRNA set: APLN
